Chagas disease
Mus musculus, miEAA, KEGG mature

microRNAs (232):
mmu-miR-3098-3p, mmu-miR-466d-5p, mmu-miR-199a-3p, mmu-miR-694, mmu-miR-296-3p, mmu-miR-130b-3p, mmu-miR-451a, mmu-miR-1894-3p, mmu-miR-196b-5p, mmu-miR-741-3p, mmu-miR-3097-5p, mmu-miR-5119, mmu-miR-297b-5p, mmu-miR-145a-5p, mmu-miR-1192, mmu-miR-1187, mmu-miR-384-5p, mmu-miR-539-5p, mmu-miR-466e-5p, mmu-miR-3097-3p, mmu-miR-497b, mmu-miR-138-5p, mmu-miR-1970, mmu-miR-344f-3p, mmu-miR-669c-3p,
mmu-miR-466o-3p, mmu-miR-880-3p, mmu-miR-223-3p, mmu-miR-2136, mmu-miR-181b-5p, mmu-miR-410-5p, mmu-miR-367-3p, mmu-miR-33-5p, mmu-miR-301b-3p, mmu-miR-200a-3p, mmu-miR-1199-5p, mmu-miR-450b-5p, mmu-miR-3473d, mmu-miR-26a-5p, mmu-miR-683, mmu-miR-3082-5p, mmu-miR-155-5p, mmu-miR-455-5p, mmu-miR-146a-3p, mmu-miR-214-3p, mmu-miR-378a-3p, mmu-miR-182-5p, mmu-miR-335-3p, mmu-miR-292a-5p, mmu-miR-30d-5p,
mmu-miR-199a-5p, mmu-miR-31-5p, mmu-miR-29b-3p, mmu-miR-103-3p, mmu-miR-3057-3p, mmu-miR-489-3p, mmu-miR-140-3p, mmu-miR-10a-5p, mmu-miR-141-3p, mmu-miR-3572-3p, mmu-miR-30e-5p, mmu-miR-1943-5p, mmu-miR-758-3p, mmu-miR-29c-3p, mmu-miR-297a-5p, mmu-miR-19b-3p, mmu-miR-193a-3p, mmu-miR-3077-3p, mmu-miR-466h-3p, mmu-miR-20b-5p, mmu-miR-466b-3p, mmu-miR-101a-3p, mmu-miR-3110-5p, mmu-miR-20a-5p, mmu-miR-466k,
mmu-miR-544-5p, mmu-miR-362-5p, mmu-miR-136-5p, mmu-miR-340-5p, mmu-miR-3106-5p, mmu-miR-203-3p, mmu-miR-5627-5p, mmu-miR-342-3p, mmu-miR-425-5p, mmu-miR-466i-3p, mmu-miR-674-5p, mmu-miR-546, mmu-miR-297b-3p, mmu-miR-876-5p, mmu-miR-15a-5p, mmu-miR-106b-5p, mmu-miR-9-5p, mmu-miR-466a-3p, mmu-miR-23b-3p, mmu-miR-144-3p, mmu-miR-92a-3p, mmu-miR-190a-5p, mmu-miR-10b-5p, mmu-miR-883b-5p, mmu-miR-339-5p,
mmu-miR-665-3p, mmu-miR-381-3p, mmu-miR-92a-2-5p, mmu-miR-149-5p, mmu-miR-376c-3p, mmu-miR-21a-5p, mmu-miR-351-5p, mmu-miR-30b-5p, mmu-miR-193b-3p, mmu-miR-5133, mmu-miR-290a-3p, mmu-miR-134-5p, mmu-miR-466m-3p, mmu-miR-342-5p, mmu-miR-34b-5p, mmu-miR-1198-5p, mmu-miR-3475-3p, mmu-miR-181a-5p, mmu-miR-200b-3p, mmu-miR-346-5p, mmu-miR-878-5p, mmu-miR-466n-3p, mmu-miR-298-5p, mmu-miR-291b-3p, mmu-miR-7b-5p,
mmu-miR-1b-5p, mmu-miR-669m-3p, mmu-miR-466c-3p, mmu-miR-27a-3p, mmu-miR-18a-5p, mmu-miR-5114, mmu-miR-362-3p, mmu-miR-24-3p, mmu-miR-324-3p, mmu-miR-434-3p, mmu-miR-669c-5p, mmu-miR-875-3p, mmu-miR-511-3p, mmu-miR-1195, mmu-miR-466f-3p, mmu-miR-3064-5p, mmu-miR-743b-3p, mmu-miR-3079-5p, mmu-miR-743a-3p, mmu-miR-129-5p, mmu-miR-706, mmu-miR-466f, mmu-miR-466a-5p, mmu-miR-3471, mmu-miR-3075-5p,
mmu-miR-17-5p, mmu-miR-3095-5p, mmu-miR-377-3p, mmu-miR-146b-5p, mmu-miR-146a-5p, mmu-miR-1981-5p, mmu-miR-466l-5p, mmu-let-7b-5p, mmu-miR-466p-5p, mmu-miR-297c-5p, mmu-miR-125b-2-3p, mmu-miR-539-3p, mmu-miR-717, mmu-miR-1955-3p, mmu-miR-669f-3p, mmu-miR-129-1-3p, mmu-miR-1895, mmu-miR-18b-5p, mmu-miR-125b-5p, mmu-miR-3089-5p, mmu-miR-16-5p, mmu-let-7i-5p, mmu-miR-5101, mmu-miR-509-5p, mmu-miR-1971,
mmu-miR-29b-1-5p, mmu-miR-466i-5p, mmu-miR-105, mmu-miR-129-2-3p, mmu-miR-1896, mmu-let-7e-5p, mmu-miR-124-3p, mmu-miR-466q, mmu-miR-188-3p, mmu-miR-495-3p, mmu-miR-467a-5p, mmu-miR-143-3p, mmu-miR-466l-3p, mmu-miR-320-3p, mmu-miR-106a-5p, mmu-miR-19a-3p, mmu-miR-5127, mmu-miR-467f, mmu-miR-292a-3p, mmu-miR-709, mmu-miR-669b-5p, mmu-miR-30a-5p, mmu-miR-126a-3p, mmu-miR-196a-5p, mmu-miR-125a-5p,
mmu-miR-511-5p, mmu-miR-23a-3p, mmu-miR-466g, mmu-miR-329-3p, mmu-miR-150-5p, mmu-miR-669o-5p, mmu-miR-541-5p, mmu-miR-599, mmu-miR-140-5p, mmu-miR-30c-5p, mmu-miR-3068-5p, mmu-miR-208a-5p, mmu-miR-3085-3p, mmu-miR-466d-3p, mmu-miR-224-5p, mmu-miR-142a-3p, mmu-miR-380-3p, mmu-miR-7017-5p, mmu-miR-466p-3p, mmu-miR-5125, mmu-miR-466e-3p, mmu-miR-3470b, mmu-miR-873a-5p, mmu-miR-200c-3p, mmu-miR-29b-2-5p,
mmu-miR-122-5p, mmu-miR-98-5p, mmu-miR-3087-3p, mmu-miR-467g, mmu-miR-5135, mmu-miR-187-3p, mmu-miR-290a-5p
